Disease: X-linked female-restricted neurodegenerative disorder with Parkinsonism and cognitive impairment
Species: Drosophila melanogaster
Database: Alliance of Genome Resources disease annotations
Description: A Parkinsonism that occurs in females characterized by progressive parkinsonism movement abnormalities associated with variable cognitive impairment and/or psychiatric abnormalities that has material basis in heterozygous mutation in the SLC9A6 gene on chromosome Xq26.
Identifier: DOID:0070827
Synonyms: NDPACX; neurodegenerative disorder, X-linked, female-restricted, with parkinsonism and cognitive impairment
Parent terms: is a X-linked dominant disease; is a Parkinsonism; is a neurodegenerative disease; is a cognitive disorder
Evidence codes: IEA electronic annotation

Associated genes (1):
- Nhe3 (Na[+]/H[+] hydrogen exchanger 3): implicated via orthology, IEA based on SLC9A6 (Hsa)
